GO term: nucleus (part 4 of 9)
Species: Arabidopsis thaliana
Database: Gene Ontology annotations
Description: A membrane-bounded organelle of eukaryotic cells in which chromosomes are housed and replicated. In most cells, the nucleus contains all of the cell's chromosomes except the organellar chromosomes, and is the site of RNA synthesis and processing. In some species, or in specialized cell types, RNA metabolism or DNA replication may be absent.
Identifier: GO:0005634
Synonyms: cell nucleus
Parent terms: is a intracellular membrane-bounded organelle
Child terms with annotated genes: nuclear envelope (172); nuclear microtubule (12); nuclear lumen (1101); germ cell nucleus (6); megasporocyte nucleus (9); primary endosperm nucleus (1); generative cell nucleus (3); microsporocyte nucleus (1); nuclear protein-containing complex (917)
Aspect: cellular component
Evidence codes: EXP inferred from experiment; HDA high-throughput direct assay; IBA biological aspect of ancestor; IC inferred by curator; IDA direct assay; IEA electronic annotation; IMP mutant phenotype; IPI physical interaction; ISM sequence model; ISS sequence or structural similarity; NAS non-traceable author statement; TAS traceable author statement

Genes annotated directly, continued:
- AT4G15690: located in, IDA PMID:32537558; IEA
- AGO6: is active in, IBA | located in, IDA PMID:17332757; IEA
- AT5G18600: is active in, IDA PMID:41645822
- AT3G03990: located in, EXP PMID:24610723; IEA
- AT5G55660: is active in, IBA | located in, IDA PMID:41239559; ISS; IEA; ISM
- NAC042: is active in, IDA PMID:22345491; IBA | located in, IEA; ISM
- FUS12 (proteasome family protein): located in, TAS PMID:10782111; IEA; ISM
- AT1G36310: is active in, IBA | located in, HDA PMID:28887381; ISM
- IKU1: located in, EXP PMID:20545893; IEA; ISM
- ET2: is active in, IBA | located in, IDA PMID:17991462; IEA; ISM
- emb2411 (DNA replication helicase): located in, IDA PMID:26951435; IEA; ISM
- AT1G33760: is active in, IDA PMID:37553544; IBA | located in, IEA; ISM
- OBE2: is active in, IBA | located in, IDA PMID:18403411; IEA
- WDR55 (transducin family protein / WD-40 repeat family protein): located in, IDA PMID:22447688; IEA
- PDIL2-2 (PDI-like 2-2): located in, IDA PMID:30576513
- VIM1: located in, IDA PMID:17892444; IDA PMID:18704160; IEA; ISM
- WPP2: located in, HDA PMID:28887381; IEA; ISM
- CDC20.2: located in, IDA PMID:21687678; IEA; ISM
- ELF8: located in, IDA PMID:20363855; IEA; ISM
- VRN1: is active in, IBA | located in, EXP PMID:12114624; IEA
- AT2G40630: is active in, IDA PMID:35759663 | located in, ISM
- PAB3: is active in, IBA | located in, HDA PMID:28887381; IEA
- OTLD1: located in, IDA PMID:21690391; IEA
- PLT1: is active in, IBA | located in, IDA PMID:15454085; IEA; ISM
- TUBG1: is active in, IBA | located in, IDA PMID:22144887; IEA
- AGL19: is active in, IBA | located in, IDA PMID:16778081; IEA; ISM
- AT5G22270: located in, IDA PMID:39838097; ISM
- MYB56: is active in, IBA | located in, IDA PMID:16581911; IDA PMID:24981610; IDA PMID:25343985; IEA; 1 more
- XLG2 (extra-large GTP-binding protein 2): located in, IDA PMID:17999646; IEA
- SHB1: located in, IDA PMID:16500988
- AT3G23600: located in, HDA PMID:15610358
- PCN: is active in, IBA | located in, IDA PMID:22158464; IEA; ISM
- NRPD2A: located in, IDA PMID:16140984; IEA; ISM
- TT4: located in, IDA PMID:15817473
- AXR4: located in, HDA PMID:28887381; ISM
- VPS26A: located in, IDA PMID:40286281
- PI-4KBETA1: located in, HDA PMID:15610358; ISM
- 5PTASE13: located in, IDA PMID:18931139; IEA
- SNRK2.10: located in, HDA PMID:28887381
- TOR (target of rapamycin): is active in, IBA | located in, IDA PMID:21266656; IEA
- GAMMA-ADAPTIN 1: located in, HDA PMID:28887381
- DUF4 (hypothetical protein (DOMAIN OF UNKNOWN FUNCTION 724 4)): located in, IDA PMID:19795213; IEA; ISM
- PTB2: is active in, IBA | located in, IDA PMID:19122186; IDA PMID:20735772; IEA; ISM
- SCAMP5: located in, HDA PMID:28887381
- AT5G14280: located in, EXP PMID:18162594; IEA; ISM
- PME1: located in, HDA PMID:28887381; ISM
- SKD1: located in, IDA PMID:20663085; IEA
- SPL3 (squamosa promoter binding protein-like 3): is active in, IBA | located in, IDA PMID:22184231; IDA PMID:22427344; IEA; ISM; 1 more
- AT4G33620: is active in, IBA | located in, IDA PMID:29066667; ISM
- AT4G00270: is active in, IBA | located in, EXP PMID:18162594; IEA; ISM
- PLT2: is active in, IBA | located in, NAS PMID:15454085; IEA; ISM
- PIN7: located in, HDA PMID:28887381
- RBL: located in, IDA PMID:21423667; IDA PMID:18441215; IEA; ISM
- ATRZ-1A: located in, IDA PMID:20850334; IEA
- AT1G66260 (RNA-binding (RRM/RBD/RNP motifs) family protein): is active in, IBA | located in, IDA PMID:30576513; IDA PMID:39658301
- AT5G40690: located in, IDA PMID:21443605; ISM
- HSP70: located in, EXP PMID:28004282; IEA
- QQS (qua-quine starch): located in, IPI with NF-YC4 PMID:26554020
- AT3G15070: located in, IDA PMID:28100709; ISM
- AT1G60730: located in, HDA PMID:28887381
- BBX18: is active in, IBA | located in, IDA PMID:20872270; IEA
- PHB3: located in, EXP PMID:17525078; IEA
- AT1G16670: located in, HDA PMID:28887381; ISM
- AT1G56423: located in, HDA PMID:28887381
- ARF1: located in, HDA PMID:28887381; IDA PMID:32446355; IEA; ISM; 1 more | is active in, IBA
- KNATM (KNOX meinox protein): is active in, IBA | located in, IDA PMID:18398054; IEA; ISM
- AKR2 (ankyrin repeat-containing protein 2): located in, IDA PMID:20215589; IEA; ISM
- PPX1: is active in, IBA | located in, HDA PMID:15610358; IDA PMID:28678890
- AT1G63010: located in, HDA PMID:28887381
- AT1G61790: located in, HDA PMID:28887381
- WRKY29: is active in, IBA | located in, IDA PMID:40894644; IEA; ISM
- CKS2: is active in, IBA | located in, IDA PMID:20018602; ISM
- MYB59 (myb domain protein 59): is active in, IBA | located in, IDA PMID:16531467; IEA; ISM
- AT2G31370: is active in, IBA | located in, IDA PMID:25093810; IEA; ISM
- IND: is active in, IBA | located in, IDA PMID:21990939; IEA; ISM
- ATB' ALPHA: located in, IDA PMID:26517938; IEA
- AT5G63440: is active in, IBA | located in, IDA PMID:23454656; ISM
- WRKY40: is active in, IBA | located in, IDA PMID:16603654; IEA; ISM
- RBP47A: located in, ISS; IEA; ISM; ISS PMID:11105760
- AT1G44820: located in, HDA PMID:28887381
- AT4G31270: located in, IDA PMID:27470001; IDA PMID:27934869; ISM
- ARR7: is active in, IBA | located in, IDA PMID:18642946; IEA; ISM
- GIF2: colocalizes with, IDA PMID:29352064 | located in, IPI PMID:36471048; ISM; ISS PMID:15326298
- ABI3: is active in, IBA | located in, IDA PMID:15998807; IEA; ISM
- NF-YC4: is active in, IBA | located in, IC PMID:10446203; IPI with QQS PMID:26554020; IEA; ISM
- AT1G14650 (SWAP (Suppressor-of-White-APricot)/surp domain-containing protein / ubiquitin family protein): located in, IDA PMID:40344190; IEA; ISM
- ULT2: is active in, IBA | located in, IDA PMID:15673576; IEA
- AT2G40290: located in, HDA PMID:14617066
- NF-YB1: located in, IDA PMID:17138697; IEA; ISM
- RPA32B: located in, IDA PMID:28223440; IEA; ISM
- ACT2: is active in, IBA | located in, HDA PMID:14617066
- IWS1: is active in, IBA | located in, IDA PMID:20139304; EXP PMID:24838002; IEA; ISM
- AT2G46490: located in, IDA PMID:36840200; ISM
- SAUL1: located in, IDA PMID:21738636; ISM
- SHH2 (DNA-BINDING TRANSCRIPTION FACTOR 2): located in, IPI PMID:36471048; IEA; ISM
- PTAC4: located in, HDA PMID:28887381
- AT1G32360: located in, IDA PMID:35163496; IDA PMID:35236848
- AT1G14130: located in, HDA PMID:14617066
- RIC7: located in, IDA PMID:18178769; IEA; ISM
- UBC19: is active in, IBA | located in, IDA PMID:12427990; IDA PMID:34405771; IEA; ISM
- CDKD1;3: is active in, IBA | located in, HDA PMID:15610358; IEA; ISM
- AT1G23390 (Kelch repeat-containing F-box family protein): is active in, IBA | located in, IDA PMID:28446542; ISM
- AT4G01000: located in, IDA PMID:38558017; IEA
- ERF71: is active in, IBA | located in, IDA PMID:20113439; IDA PMID:21443605; EXP PMID:21946064; IEA; 1 more
- EULS3: located in, IDA PMID:21945438; IEA; ISM
- WIP4: is active in, IBA | located in, IDA PMID:20541552; IEA; ISM
- AT5G46020: located in, IDA PMID:28004865; ISM
- CRT1a: located in, HDA PMID:28887381
- AT1G36240 (Ribosomal protein L7Ae/L30e/S12e/Gadd45 family protein): located in, HDA PMID:28887381
- AT1G53645: located in, HDA PMID:28887381; ISM
- RDR2: located in, IDA PMID:26119694; IEA; ISM
- EIF4E: located in, HDA PMID:15610358; ISS; IEA; ISM
- SUO: located in, IDA PMID:22184231; IEA
- TZP: located in, IDA PMID:18971337; IDA PMID:29686058; ISM
- EMF2: located in, IDA PMID:19783648; IEA; ISM; ISS PMID:11701882
- JKD: is active in, IBA | located in, EXP PMID:17785527; IDA PMID:24821766; IDA PMID:25829440; IDA PMID:26494755; 2 more
- RABA1b: located in, HDA PMID:28887381
- DRG1: located in, HDA PMID:28887381
- PDIL1-1: located in, HDA PMID:28887381
- MYB118: is active in, IBA | located in, IDA PMID:19066902; IDA PMID:27681170; IEA; ISM
- AT4G07950: located in, HDA PMID:15610358; IEA; ISM
- ML3: located in, IDA PMID:15356386
- AT5G62290: located in, IDA PMID:36423226; IEA; ISM
- RPL18AA: located in, HDA PMID:28887381
- AT4G24130: located in, HDA PMID:14617066
- NACA5: located in, HDA PMID:28887381; ISM
- ACI1: located in, IDA PMID:18713402; ISM
- AT1G17930 (Aminotransferase-like, plant mobile domain family protein): is active in, IBA | located in, IDA PMID:23607329; IEA
- AT3G14140: located in, ISS
- AT1G52000: located in, HDA PMID:28887381
- NF-YC9: is active in, IBA | located in, HDA PMID:15610358; IEA; ISM
- ERF13: is active in, IBA | located in, HDA PMID:15610358; IEA; ISM
- AT4G00250: is active in, IBA | located in, EXP PMID:27031427; IEA
- ROP2: located in, HDA PMID:15469496; HDA PMID:28887381
- WRKY71: is active in, IBA | located in, IDA PMID:26643131; IEA; ISM
- AL1: is active in, IBA | located in, IDA PMID:19154204; IEA; ISM
- AT1G10310: is active in, IDA PMID:36879016
- SHR: is active in, IBA | located in, IDA PMID:11565032; EXP PMID:15498493; IDA PMID:24517883; EXP PMID:25124761; 2 more
- NAC032: is active in, IBA | located in, IDA PMID:21443605; EXP PMID:27388337; IDA PMID:31388054; IEA; 1 more
- AT1G06620: located in, IDA PMID:37041145
- AT3G63210: located in, IDA PMID:24901469; ISM
- SHI: is active in, IBA | located in, TAS PMID:10368174; ISS; IEA; ISM
- GAD2: located in, HDA PMID:28887381
- MOS6: is active in, IBA | located in, IDA PMID:15964279; IEA
- PP2AA3: is active in, IBA | located in, IDA PMID:22404109; IEA; ISM
- AT3G10330: is active in, IBA | located in, HDA PMID:15610358; IEA; ISM
- SWI3A: located in, IPI PMID:36471048; IEA; ISM
- RBK2: located in, HDA PMID:15610358; ISM
- AT1G50670: is active in, IBA | located in, HDA PMID:28887381
- EMB2770: located in, IDA PMID:16751345; EXP PMID:25684655; IEA; ISM
- RR22: located in, IDA PMID:18625081; IEA
- ADAP: is active in, IBA | located in, IC PMID:10948255; IEA; ISM
- ING2: is active in, IBA | located in, IDA PMID:19154204; IEA; ISM
- PP2-A5: is active in, IBA | located in, IDA PMID:30765478
- MGP: is active in, IBA | located in, IDA PMID:17785527; IDA PMID:24821766; IDA PMID:26494755; IEA; 1 more
- HTB2: is active in, IBA | located in, IDA PMID:17662028; IEA; ISM
- AT1G05380: located in, IC PMID:9836641; IEA; ISM
- RAD23D: located in, IDA PMID:20086187; IEA; ISM
- AOR: located in, HDA PMID:28887381
- UGT72E1: located in, EXP PMID:24320620; IEA
- AT1G55525: located in, IDA PMID:41885540
- FEZ: is active in, IBA | located in, IDA PMID:19081078; IEA; ISM
- AT4G03090: is active in, IBA | located in, IDA PMID:23641115; IEA
- AT1G52780: located in, HDA PMID:28887381
- IAA2: is active in, IBA | located in, IDA PMID:8278386; IEA; ISM
- MTA: is active in, IBA | located in, EXP PMID:19245862; ISS; IEA; ISM
- AT3G54190: located in, IDA PMID:34686037
- VIN3 (Fibronectin type III domain-containing protein): located in, IDA PMID:17174094; IEA; ISM
- EMB1135: is active in, IBA | located in, IDA PMID:27680998; IEA; ISM
- AT3G22240 (cysteine-rich/transmembrane domain PCC1-like protein): located in, IDA PMID:29272523; IEA; ISM
- RGL1: is active in, IBA | located in, IDA PMID:11826301; TAS PMID:11826301; IEA; ISM
- AT4G12600: located in, IDA PMID:38982460; IEA; ISM
- GAMMA CA1: located in, HDA PMID:28887381
- AT5G26680: located in, IDA PMID:26721386; IEA; ISM
- PUM14: located in, IDA PMID:20214804; IEA
- DIP2: located in, IDA PMID:22021419; ISM
- FLP1: is active in, IDA PMID:40020678 | located in, ISM
- AT5G08560: located in, IDA PMID:31203893
- TFIIS: is active in, IBA | located in, IDA PMID:19150360; IEA; ISM
- GT-1: located in, HDA PMID:14617066; IDA PMID:7866025; IEA; ISM
- AT2G38690: located in, IDA PMID:40087543
- AT5G12980: located in, IDA PMID:33783355; ISM
- AT1G62780: located in, HDA PMID:28887381
- ATDUF1: is active in, IBA | located in, IDA PMID:19795213; IEA; ISM
- AT3G60180: is active in, IBA | located in, HDA PMID:15610358; IEA
- EDM2: is active in, IBA | located in, IDA PMID:20149132; IDA PMID:21830950; IEA; ISM
- LRL3: is active in, IBA | located in, IDA PMID:16581911; IEA; ISM
- TFL2: is active in, IBA | located in, IDA PMID:21304947; IEA; ISM
- HMG: located in, IDA PMID:15546350; IDA PMID:21920319; IEA; ISM
- COL3: is active in, IBA | located in, IDA PMID:16339850; IEA; ISM
- AT3G03773: is active in, IBA | located in, IDA PMID:21735091; IEA; ISM
- APC2: located in, IDA PMID:14508008; IEA
- CVL1: located in, IDA PMID:21677096; IEA
- AT1G16850: located in, HDA PMID:28887381
- RPA2: located in, IDA PMID:16271867; IEA; ISM
- AT1G03760: located in, IDA PMID:40026265; IEA; ISM
- BGAL5: located in, HDA PMID:28887381
- Kin3: located in, EXP PMID:21219905; IEA; ISM
- CBP60G: is active in, IBA | located in, IDA PMID:22466450; ISS; IEA; ISM
- PRORP2: located in, IDA PMID:20473316; IEA; ISM
- RAP2.12: is active in, IBA | located in, IDA PMID:22020282; IC PMID:9192694; IEA; ISM
- PWP2: located in, IDA PMID:19929880; IEA; ISM
- HMGB6: is active in, IBA | located in, IDA PMID:14756567; IEA; ISM
- BAG1: located in, IDA PMID:27343446; IEA
- RRP45a: located in, IDA PMID:17351114; IEA
- AT1G48830: located in, HDA PMID:28887381
- AT5G61590 (Integrase-type DNA-binding superfamily protein): is active in, IBA | located in, IDA PMID:24692420; IEA; ISM
- DUF8: is active in, IBA | located in, IDA PMID:19795213; IEA; ISM
- RGL2: is active in, IBA | located in, TAS PMID:11877383; IDA PMID:16167898; IEA; ISM
- KNAT6 (homeobox protein knotted-1-like 6): is active in, IBA | located in, IDA PMID:22140242; IEA; ISM
- AT4G37280: located in, EXP PMID:25183522; IEA; ISM
- AT5G40790: located in, IDA PMID:28857190; ISM
- GRF5: is active in, IBA | located in, EXP PMID:21558460; IEA; ISM; ISS PMID:12974814
- I-2: located in, IDA PMID:21222654; IEA; ISM
- PBG1: is active in, IBA | located in, HDA PMID:28887381; IEA
- THO2: located in, IDA PMID:25976549; IEA; ISM
- PnsB2 (NDH-dependent cyclic electron flow 1): located in, HDA PMID:28887381
- LBD16: is active in, IBA | located in, IDA PMID:17259263; IEA; ISM
- AT1G48160: located in, HDA PMID:28887381
- AT4G27050: located in, IDA PMID:23166809; ISM
- MAP65-4: located in, HDA PMID:15469496; IEA
- RCF3: is active in, IBA | located in, EXP PMID:23087326; EXP PMID:23874224; EXP PMID:24146632; EXP PMID:24303021; 2 more
- AT4G08170 (Inositol 1,3,4-trisphosphate 5/6-kinase family protein): located in, HDA PMID:15610358; ISM
- GLY3: located in, HDA PMID:28887381
- SCC3: is active in, IBA | located in, IDA PMID:16176934; IEA; ISM
- AT5G08450: located in, IDA PMID:24058159; ISM
- EMB2820: is active in, IBA | located in, IDA PMID:25315605; IEA; ISM
- ERF11: is active in, IBA | located in, IC PMID:11487705; IEA; ISM
- RGLG1: is active in, IBA | located in, EXP PMID:22095047; IDA PMID:30730075; IEA; ISM
- MYB61: is active in, IBA | located in, EXP PMID:16005292; IEA; ISM
- MYC2 (Basic helix-loop-helix (bHLH) DNA-binding family protein): is active in, IBA | located in, IDA PMID:21242320; IDA PMID:24890857; IDA PMID:25490915; EXP PMID:27357749; 2 more
- AT3G22270: is active in, IBA | located in, IDA PMID:26956135
- PRR5: is active in, IBA | located in, IDA PMID:20407420; EXP PMID:31899321; IEA; ISM
- NAC3: is active in, IBA | located in, IDA PMID:16581911; IEA; ISM; ISS
- AT2G20470: is active in, IDA PMID:33215783 | located in, ISM
- WRKY15: is active in, IBA | located in, IC PMID:10785665; IDA PMID:21443605; IEA; ISM
- AT1G73350: located in, HDA PMID:14617066; ISM
- TTN7: located in, IDA PMID:15972315; IEA; ISM
- MRL7-L: located in, EXP PMID:31201314; IEA
- AT1G61770: located in, HDA PMID:28887381
- AT5G09830: is active in, IBA | located in, IDA PMID:24203231; IEA
- BSU1 (Serine/threonine protein phosphatase family protein): located in, IDA PMID:14977918; IEA; ISM
- MOS14: located in, IDA PMID:21738492; IEA
- AT5G65900: located in, IDA PMID:33751089; ISM
- AT1G24360: located in, HDA PMID:28887381
- PGDH (D-3-phosphoglycerate dehydrogenase): located in, HDA PMID:28887381
- PYR1: is active in, IBA | located in, EXP PMID:25465408; ISS; IEA; ISM
- RABG3B (RAB GTPase homolog G3B): located in, HDA PMID:28887381
- AT3G03460 (mediator of RNA polymerase II transcription subunit-like protein): located in, IPI with BRM PMID:32747760; IPI PMID:36471048; IEA
- EIF4A-III: located in, HDA PMID:14617066; EXP PMID:26887918; IEA; ISM
- HXK1: located in, IDA PMID:17081979; EXP PMID:35394700; IEA
- PGY2: located in, HDA PMID:28887381
- AT1G33810 (zinc finger/BTB domain protein): located in, HDA PMID:28887381; ISM
- OBP2: is active in, IBA | located in, IDA PMID:16581911; IEA; ISM
- TGA4: is active in, IBA | located in, HDA PMID:14617066; IDA PMID:35524409; IEA; ISM
- LPLAT2: located in, HDA PMID:28887381
- AUR1: is active in, IBA | located in, HDA PMID:15469496; IDA PMID:15722465; IEA
- SPT: is active in, IBA | located in, IDA PMID:18315540; IDA PMID:21801252; IDA PMID:21990939; IEA; 1 more
- iqd33: located in, EXP PMID:28115582; IEA; ISM
- RDUF1: located in, IDA PMID:21443605; EXP PMID:23951086; IEA; ISM
- SGR5: is active in, IBA | located in, IDA PMID:16813575; IEA; ISM
- TUB5: located in, HDA PMID:28887381
- ARAC5: located in, HDA PMID:15469496
- LSM2: located in, IDA PMID:23221597; IEA; ISM
- AT5G47060: is active in, IBA | located in, IDA PMID:24901469; IEA; ISM
- SHD: located in, HDA PMID:14617066
- PTP1: located in, HDA PMID:15610358; IDA PMID:19789277; IEA; ISM
- SCRM2: is active in, IBA | located in, EXP PMID:18641265; IEA; ISM
- AT1G30440 (Phototropic-responsive NPH3 family protein): located in, HDA PMID:28887381
- CDC20.5: located in, IDA PMID:21687678; IEA; ISM
- AIP2 (RING/U-box superfamily protein): located in, HDA PMID:14617066; IDA PMID:15998807; IEA; ISM
- AT4G33980: is active in, IBA | located in, IDA PMID:27837007; IDA PMID:27990760; IEA; ISM
- AT4G22860: located in, IDA PMID:31097675; IDA PMID:32235723; ISM
- BBX21: is active in, IBA | located in, EXP PMID:17965270; IEA; ISM
- SR1: is active in, IBA | located in, IDA PMID:12218065; EXP PMID:19245862; IDA PMID:28351986; EXP PMID:19832944; 3 more
- AT3G63070: is active in, IBA | located in, IDA PMID:25070081; IEA; ISM
- RAD4: is active in, IBA | located in, IDA PMID:29283431; IEA; ISM
- AT2G44830 (Protein kinase superfamily protein): is active in, IBA | located in, HDA PMID:14617066
- NAC060: is active in, IBA | located in, IDA PMID:24625790; IDA PMID:32314488; IEA; ISM
- MYB58: located in, IDA PMID:19122102; IEA; ISM
- TPL: is active in, IBA | located in, IDA PMID:16763149; EXP PMID:18258861; EXP PMID:27015278; EXP PMID:28526412; 2 more
- GRF12: located in, HDA PMID:28887381; IEA
- B160: located in, IDA PMID:33604650; IEA; ISM
- VPS46.1 (vacuolar protein sorting 46.1): located in, HDA PMID:28887381
- B ALPHA: located in, HDA PMID:28887381
- AT5G63460 (SAP domain-containing protein): located in, IDA PMID:31102784; IEA; ISM
- SPL (sporocyteless (SPL)): is active in, IBA | located in, IDA PMID:10465788; IEA
- AT4G15660: located in, IDA PMID:32537558; IEA
- DOT5: is active in, IBA | located in, IDA PMID:20541552; IEA; ISM
- SZF1: located in, IDA PMID:17609218; IEA; ISM
- AUR3: is active in, IBA | located in, HDA PMID:15469496; IDA PMID:15722465; IEA; ISM
- PIMT2: located in, IDA PMID:15347786; IDA PMID:18318686; IEA
- AT1G21770: located in, HDA PMID:28887381; ISM
- AT3G57750: located in, IDA PMID:28499073; IDA PMID:28652264; IEA; ISM
- AT1G20670: located in, IDA PMID:34327319; IPI PMID:36471048; ISM
- EXO70B2: located in, IDA PMID:19895414; IDA PMID:21199889; IEA; ISM
- RACK1B_AT: is active in, IBA | located in, IDA PMID:21098678; HDA PMID:28887381
- AT3G59040: located in, IDA PMID:31174473
- AT1G52220: located in, HDA PMID:28887381
- LNG1: located in, IDA PMID:17038516; IEA; ISM
- AT2G34340: is active in, IBA | located in, IDA PMID:36044943; ISM
- MAC5A: located in, IDA PMID:20943852; ISM
- UPF3: located in, EXP PMID:26887918; HDA PMID:28887381; IEA; ISM
- MEA: is active in, IBA | located in, IDA PMID:10962025; IEA; ISM
- AT3G63270: located in, IDA PMID:26642436; IEA; ISM
- AT3G55720: located in, IDA PMID:41876266; ISM
- PPa1: located in, HDA PMID:15610358
- AT2G05420: located in, IDA
- BLI: is active in, IBA | located in, IDA PMID:20647345; EXP PMID:20674078; IEA
- TRE1: located in, EXP PMID:35088230; IEA
- AT5G18040: located in, IDA PMID:24728648; IEA
- AT2G48060: is active in, IBA | located in, IDA PMID:33466520
- AT5G50780: is active in, IBA | located in, EXP PMID:27171361; ISS; IEA; ISM
- DME: is active in, IBA | located in, IEA; ISM; ISS PMID:12150995
- CDKD1;1: is active in, IBA | located in, HDA PMID:15610358; IEA; ISM
- MYB98: is active in, IBA | located in, IDA PMID:17693534; IEA; ISM
- LOG2: is active in, IBA | located in, IDA PMID:19837870; IEA; ISM
- DDB2: is active in, IBA | located in, IDA PMID:20128879; IEA; ISM
- AT1G02270: located in, HDA PMID:14617066
- bZIP16: is active in, IBA | located in, IDA PMID:18315949; EXP PMID:22718771; IEA; ISM
- UBP13: is active in, IBA | located in, IPI with UBP12 PMID:28536144; IEA; ISM
- AT2G33730: located in, HDA PMID:15610358; IEA; ISM
- ULP1D: is active in, IBA | located in, IDA PMID:18849491; IEA; ISM
- CYCA2;4: is active in, IBA | located in, IDA PMID:20018602; ISM
- AT1G35290: located in, HDA PMID:28887381
- HSP91 (heat shock protein 91): is active in, IBA | located in, IDA PMID:21418353; IDA PMID:24728648; IEA; ISM; 1 more
- SWI3B: located in, IDA PMID:12140326; IPI PMID:36471048; IEA; ISM
- ALF4: located in, IDA PMID:14731255; IEA; ISM
- NAC2: is active in, IBA | located in, IDA PMID:18849494; IDA PMID:19887540; IEA; ISM
- emb2734: located in, IDA PMID:32086364; IEA
- IQD6: located in, IDA PMID:28115582; IEA
- EIF3E: located in, IDA PMID:11029466; IEA
- BPM1: is active in, IBA | located in, IDA PMID:19843165; IDA PMID:22172674; IEA; ISM
- UNG: is active in, IDA PMID:37278489 | located in, IEA
- ARP4: located in, IDA PMID:12609034; EXP PMID:15063870; EXP PMID:15743449; IPI PMID:36471048; 1 more
- AT3G51690: located in, IDA PMID:40106934; ISM
- SUC2: located in, HDA PMID:28887381
- DOF6: is active in, IBA | located in, IDA PMID:22155632; IEA; ISM
- AT5G45210: located in, IDA PMID:42092167
- CKL2: is active in, IBA | located in, IDA PMID:16126836; IEA; ISM
- TRB1: is active in, IBA | located in, IDA PMID:19947985; IDA PMID:26721861; IEA; ISM
- STT3B: located in, HDA PMID:28887381
- AT3G53640: located in, HDA PMID:15469496; IEA; ISM
- UVI4: is active in, IBA | located in, IDA PMID:22167059; IEA; ISM
- AT1G36060: is active in, IBA | located in, IDA PMID:24177687; IC PMID:9192694; IEA; ISM
- AT1G76440: is active in, IBA | located in, IDA PMID:37662299; IEA
- AT1G27540: located in, IDA PMID:35820550; ISM
- CPSF100: located in, IDA PMID:16897494; IEA; ISM
- EFS (histone-lysine N-methyltransferase): is active in, IBA | located in, IDA PMID:18070919; EXP PMID:24838002; IEA; ISM
- ANK6: located in, IDA PMID:21123745; IDA PMID:21395597; IEA; ISM
- GSTF7: located in, HDA PMID:15610358
- ZAT6: is active in, IBA | located in, IDA PMID:17631527; IDA PMID:26983992; IEA; ISM
- TFIIIA: is active in, IBA | located in, IDA PMID:12711688; IEA; ISM
- NAC010: is active in, IBA | located in, IDA PMID:18952777; IEA; ISM
- ADF2: located in, HDA PMID:15610358
- IAA20: is active in, IBA | located in, IDA PMID:16489122; IEA; ISM
- emb2191: located in, IDA PMID:25315605; IEA
- WRKY11: is active in, IBA | located in, IC PMID:10785665; IDA PMID:26433201; IEA; ISM
- AT1G31410: located in, HDA PMID:28887381
- TRX3: is active in, IDA PMID:41645822
- BAT1: located in, HDA PMID:14617066; IDA PMID:23020607; IEA
- SRS5: is active in, IBA | located in, IDA PMID:30150309; ISS; IEA; ISM
- AT3G01340: located in, IDA PMID:38139079
- EDA39: located in, IDA PMID:22572939; IEA
- AT3G07720: is active in, IBA | located in, HDA PMID:15610358
- FVE: is active in, IBA | located in, HDA PMID:15610358; IDA PMID:22960247; IEA; ISM
- AT2G25010: is active in, IBA | located in, IDA PMID:24635680; IEA; ISM
- AT2G35330: located in, IDA PMID:31436880
- MMD1: is active in, IBA | located in, IDA PMID:12782723; IDA PMID:32572214; IEA; ISM
- AT3G56340 (Ribosomal protein S26e family protein): colocalizes with, IDA PMID:30186745
- MYBR1: is active in, IBA | located in, IDA PMID:18162593; IEA; ISM
- NAC053: is active in, IBA | located in, IDA; IDA PMID:21443605; EXP PMID:24323506; EXP PMID:25219309; 2 more
- MYB47: located in, HDA PMID:15610358; IEA; ISM
- PK1: located in, IDA PMID:20683442; IEA
- MKK3: located in, IDA PMID:28848569; IEA
- AT1G29965: located in, HDA PMID:28887381
- AT1G19660: is active in, IBA | located in, IDA PMID:33805821; IEA
- PFA-DSP3 (Tyrosine phosphatase family protein): located in, IDA PMID:21443605; IDA PMID:24901469; IEA
- IPK2a: is active in, IBA | located in, IDA PMID:15618435; IEA; ISM
- AT2G40130: is active in, IBA | located in, EXP PMID:26546446; IEA
- KIWI: is active in, IBA | located in, IDA PMID:35498668; IEA; ISM
- AT1G32730: located in, IPI PMID:36471048; IDA PMID:36847120
- GRF10: located in, HDA PMID:28887381; IEA
- AT1G48120: is active in, IBA | located in, EXP PMID:24635680; IEA; ISM
- MYB96: located in, IDA PMID:19625633; IEA; ISM
- EMB2765: located in, IDA PMID:28947490; IEA; ISM
- AtNug2: located in, EXP PMID:21205822; IEA; ISM
- SRFR1: is active in, IBA | located in, IDA PMID:18774967; IDA PMID:21079790; IEA
- POB1: is active in, IBA | located in, IDA PMID:22732244
- AlaAT1 (alanine aminotransferas): located in, HDA PMID:28887381
- AT1G16350: located in, HDA PMID:28887381
- AAK6: is active in, IBA | located in, IDA PMID:23121860; IEA; ISM
- ATB BETA (Protein phosphatase 2A, regulatory subunit PR55): located in, HDA PMID:28887381
- ABF2: is active in, IBA | located in, IDA PMID:15516505; IDA PMID:16284313; IEA; ISM
- CYCA3;2 (cyclin-dependent protein kinase 3;2): is active in, IBA | located in, HDA PMID:15610358
- AT1G76920: is active in, IDA PMID:34436598 | located in, IEA
- PUM12: located in, IDA PMID:20214804; IEA
- DCP5: located in, HDA PMID:28887381; ISM
- ATMYC1: is active in, IBA | located in, IDA PMID:22334670; IEA; ISM
- ARPC1A: located in, HDA PMID:15469496
- TPPJ: located in, IDA PMID:24800789; ISM
- AT1G26850: located in, HDA PMID:28887381
- AT3G48425 (DNAse I-like superfamily protein): is active in, IBA | located in, EXP PMID:25569774; IEA; ISM
- PTAC6: located in, IDA (exists during response to light stimulus) PMID:33001465; IDA PMID:35328480; IEA
- RAD23B: located in, IDA PMID:20086187; IEA; ISM
- AT4G14450: is active in, IBA | located in, IDA PMID:28755319
- SSN2: located in, IDA PMID:21320694; ISM
- FUS5: located in, EXP PMID:11029466; IEA
- AT4G35270: is active in, IDA PMID:36752317; IBA | located in, IEA; ISM
- AT1G29250: is active in, IBA | located in, HDA PMID:14617066; HDA PMID:28887381; ISM
- NAC103: is active in, IBA | located in, IDA PMID:23869562; IEA; ISM
- ZFP2: is active in, IBA | located in, IDA PMID:20466844; IDA PMID:39999844; IEA; ISM
- AT2G22370: located in, IDA PMID:24451981; IEA; ISM
- AT5G50915: is active in, IBA | located in, IDA PMID:33909905; IEA; ISM
- CEN2: is active in, IBA | located in, EXP PMID:16786311; IEA
- PP2C5: located in, IDA PMID:20488890; IDA PMID:21203456
- SVP: is active in, IBA | located in, IDA PMID:17322399; IEA; ISM
- AT3G14190: is active in, IBA | located in, EXP PMID:24134393; IDA PMID:26272661; IEA; ISM
- ETT: is active in, IBA | located in, IDA PMID:25187180; IEA; ISM
- LSM6A: located in, IDA PMID:23221597; IEA
- EDE1 (ENDOSPERM DEFECTIVE protein (DUF566)): located in, IDA PMID:21558460; ISM
- AT3G21360: located in, HDA PMID:14617066
- BLH1: is active in, IBA | located in, IDA PMID:15781858; IEA; ISM
- LOG1: is active in, IBA | located in, IDA PMID:19837870; IEA
- CYCD3;1: is active in, IBA | located in, HDA PMID:15610358; ISM
- AT4G22530: located in, IDA PMID:21443605
- D6PKL2: is active in, IBA | located in, HDA PMID:15610358; ISM
- HIRA: located in, IDA PMID:16243907; IDA PMID:25086063; IEA; ISM
- CDKC2: is active in, IBA | located in, HDA PMID:15610358; ISM
- LUH: is active in, IBA | located in, IDA PMID:21518777; IEA; ISM
- AHBP-1B (bZIP transcription factor family protein): is active in, IBA | located in, IDA PMID:11479572; IDA PMID:15821979; NAS PMID:17172357; IEA; 1 more
- AT4G39795: is active in, IBA | located in, IDA PMID:29945970; IEA; ISM
- AT3G07090: located in, IDA PMID:21443605
- ATHB-15: is active in, IBA | located in, IDA PMID:16581911; IEA; ISM
- PBC1 (proteasome beta subunit C1): is active in, IBA | located in, HDA PMID:28887381; IEA
- TOPP9: is active in, IBA | located in, EXP PMID:19329567; IDA PMID:29991535; IEA
- KNAT2: is active in, IBA | located in, HDA PMID:14617066; IEA; ISM
- RRS1: located in, EXP PMID:12788974; TAS PMID:14729210; IEA
- FNR2: located in, HDA PMID:28887381
- MYB30: located in, IDA PMID:20696912; IEA; ISM
- MOS2: located in, IDA PMID:16271871; IEA; ISM
- BSL1: located in, EXP PMID:19245862; IEA; ISM
- WRKY39 (WRKY DNA-binding protein 39): is active in, IBA | located in, IC PMID:10785665; IEA; ISM
- AT3G14750: is active in, IBA | located in, IDA PMID:31043738; ISM
- HUA2: is active in, IBA | located in, IDA PMID:25070081; IEA; ISM
- BIN2: is active in, IBA | located in, IDA PMID:28652362; IDA PMID:30429609; IEA; ISM
- AT5G11500: located in, IDA PMID:39226151; ISM
- RAP2.6: is active in, IBA | located in, IDA PMID:20193749; IEA; ISM
- AT3G08880: located in, IDA PMID:29356153; ISM
- DWA1: located in, IDA PMID:20525848; IEA
- AT3G22160: is active in, IDA PMID:23706819 | located in, ISS; IEA; ISM
- RTV1: located in, IDA PMID:22232549; IDA PMID:22664102; IEA
- BZIP61: is active in, IBA | located in, IDA PMID:17719007; IEA; ISM
- UBP14 (ubiquitin-specific protease 14): located in, IDA PMID:27099260; IEA
- ETG1: located in, IDA PMID:18528439; IEA; ISM
- AT5G14730: located in, IDA PMID:39166483
- XLG3: located in, IDA PMID:17999646; IEA; ISM
- mtLPD1: located in, HDA PMID:28887381
- ATSPO11-1: located in, IDA PMID:17785529; IEA; ISM
- EMB3006: located in, IDA PMID:34850467; IEA; ISM
- AT1G16360: located in, HDA PMID:28887381
- ATCES1: located in, IDA PMID:25619405
- AT1G26550: located in, HDA PMID:28887381
- TAF13: located in, IDA PMID:23506837; IEA; ISM
- PGK: located in, HDA PMID:14617066; IDA PMID:28951489
- DOF4.7: is active in, IBA | located in, IDA PMID:20466844; IEA; ISM
- HTR12: is active in, IBA | located in, IDA PMID:17555967; ISM
- AT1G21630: located in, HDA PMID:28887381
- APS2: located in, HDA PMID:28887381
- CIA2 (chloroplast import apparatus 2): is active in, IBA | located in, IDA PMID:11549763; IEA; ISM
